Drugs and their targets in the Therapeutic Target Database (DSigDB)
Organism: Homo sapiens

CHEMBL573898: inhibitor of SLC6A2
CHEMBL210028: inhibitor of SLC6A2
CHEMBL213035: inhibitor of SLC6A2
CHEMBL469668: inhibitor of SLC6A2
CHEMBL212763: inhibitor of SLC6A2
CHEMBL566618: inhibitor of SLC6A2
CHEMBL204254: inhibitor of SLC6A2
CHEMBL530334: inhibitor of SLC6A2
CHEMBL574348: inhibitor of SLC6A2
CHEMBL566830: inhibitor of SLC6A2
CHEMBL565382: inhibitor of SLC6A2
CHEMBL213287: inhibitor of SLC6A2
CHEMBL575899: inhibitor of SLC6A2
CHEMBL566207: inhibitor of SLC6A2
CHEMBL498509: inhibitor of SLC6A2
1-(3-bromophenyl)-2-(tert-butylamino)propan-1-one: inhibitor of SLC6A2
CHEMBL511163: inhibitor of SLC6A2
4-(3'-furyl)-aniline: inhibitor of SLC6A2
CHEMBL596714: inhibitor of SLC6A2
CHEMBL461268: inhibitor of SLC6A2
CHEMBL578815: inhibitor of SLC6A2
CHEMBL458639: inhibitor of SLC6A2
CHEMBL575700: inhibitor of SLC6A2
CHEMBL31171: inhibitor of SLC6A2
CHEMBL599028: inhibitor of SLC6A2
CHEMBL456638: inhibitor of SLC6A2
CHEMBL380191: inhibitor of SLC6A2
CHEMBL210126: inhibitor of SLC6A2
CHEMBL453838: inhibitor of SLC6A2
Amiflamine: inhibitor of SLC6A2
CHEMBL506397: inhibitor of SLC6A2
CHEMBL451652: inhibitor of SLC6A2
CHEMBL119664: inhibitor of SLC6A2, CHRM1
CHEMBL608148: inhibitor of SLC6A2, HTR1A
CHEMBL573532: inhibitor of SLC6A2, HTR1A
4-(2-phenoxyphenyl)piperidine: inhibitor of SLC6A2, HTR1A
CHEMBL574428: inhibitor of SLC6A2, HTR1A
CHEMBL573769: inhibitor of SLC6A2, HTR1A
CHEMBL465515: inhibitor of SLC6A2, KCNH2
1-(2-(2-(DIFLUOROMETHOXY)PHENYL)-1-PHENYLETHYL)PIPERAZINE (ENANTIOMERIC MIX): inhibitor of SLC6A2, KCNH2
